Pelecanoides garnotii: curated Gene Ontology annotations
Source: UniProt-GOA
Evidence codes: ISS sequence or structural similarity

mitochondrial inner membrane (cellular component, GO:0005743)
- MT-CYB (Cytochrome b): located in, ISS
